# sialyltransferase activity

Organism: Bos taurus
Source: Gene Ontology annotations
Aspect: molecular function
Evidence codes: IBA biological aspect of ancestor; IEA electronic annotation; ISS sequence or structural similarity

Catalysis of the transfer of sialic acid to an acceptor molecule, typically the terminal portions of the sialylated glycolipids (gangliosides) or to the N- or O-linked sugar chains of glycoproteins.

Genes annotated directly (3):
- ST8SIA4 (ST8 alpha-N-acetyl-neuraminide alpha-2,8-sialyltransferase 4): enables, IEA; ISS
- ST3GAL6 (ST3 beta-galactoside alpha-2,3-sialyltransferase 6): enables, IEA; IBA
- ST3GAL3 (ST3 beta-galactoside alpha-2,3-sialyltransferase 3): enables, IEA; IBA

Genes annotated directly: enables, IEA (18):
- C13H20orf173 (chromosome 13 C20orf173 homolog)
- ST3GAL1 (ST3 beta-galactoside alpha-2,3-sialyltransferase 1)
- ST3GAL2 (ST3 beta-galactoside alpha-2,3-sialyltransferase 2)
- ST3GAL4 (ST3 beta-galactoside alpha-2,3-sialyltransferase 4)
- ST3GAL5 (ST3 beta-galactoside alpha-2,3-sialyltransferase 5)
- ST6GAL1 (ST6 beta-galactoside alpha-2,6-sialyltransferase 1)
- ST6GAL2 (ST6 beta-galactoside alpha-2,6-sialyltransferase 2)
- ST6GALNAC1 (ST6 N-acetylgalactosaminide alpha-2,6-sialyltransferase 1)
- ST6GALNAC2 (ST6 N-acetylgalactosaminide alpha-2,6-sialyltransferase 2)
- ST6GALNAC3 (ST6 N-acetylgalactosaminide alpha-2,6-sialyltransferase 3)
- ST6GALNAC4 (ST6 N-acetylgalactosaminide alpha-2,6-sialyltransferase 4)
- ST6GALNAC5 (ST6 N-acetylgalactosaminide alpha-2,6-sialyltransferase 5)
- ST6GALNAC6 (ST6 N-acetylgalactosaminide alpha-2,6-sialyltransferase 6)
- ST8SIA1 (ST8 alpha-N-acetyl-neuraminide alpha-2,8-sialyltransferase 1)
- ST8SIA2 (ST8 alpha-N-acetyl-neuraminide alpha-2,8-sialyltransferase 2)
- ST8SIA3 (ST8 alpha-N-acetyl-neuraminide alpha-2,8-sialyltransferase 3)
- ST8SIA5 (ST8 alpha-N-acetyl-neuraminide alpha-2,8-sialyltransferase 5)
- ST8SIA6 (ST8 alpha-N-acetyl-neuraminide alpha-2,8-sialyltransferase 6)

Identifier: GO:0008373
Parent terms: is a glycosyltransferase activity
Child terms with annotated genes: alpha-N-acetylgalactosaminide alpha-2,6-sialyltransferase activity (5); alpha-N-acetylneuraminate alpha-2,8-sialyltransferase activity (5); beta-galactoside alpha-2,6-sialyltransferase activity (2); beta-galactoside (CMP) alpha-2,3-sialyltransferase activity (4); N-acetyllactosaminide alpha-2,3-sialyltransferase activity (3); beta-D-galactosyl-(1->3)-N-acetyl-beta-D-galactosaminide alpha-2,3- sialyltransferase activity (3); alpha-N-acetylneuraminyl-2,3-beta-galactosyl-1,3-N-acetyl-galactosaminide 6-alpha-sialyltransferase activity (3); lactosylceramide alpha-2,3-sialyltransferase activity (1)
